Highly expressed in Embryonic stem cell H1
Mus musculus, miEAA, Cellular miRNAome Highly expressed mature

microRNAs (9):
- mmu-miR-295-3p
- mmu-miR-21a-5p
- mmu-miR-302b-3p
- mmu-miR-302a-5p
- mmu-miR-92a-3p
- mmu-miR-302a-3p
- mmu-miR-302d-3p
- mmu-miR-148a-3p
- mmu-miR-302c-3p
